# absent tectum

Organism: Mus musculus
Source: Mouse Genome Informatics, Mammalian Phenotype annotations of single-gene genotypes

absence or loss of the rostral part of the midbrain roof

Genes whose perturbation gives this phenotype (1):
- Pax2 (paired box 2): Pax2<tm1Mbu>/Pax2<tm1Mbu> PMID:10934015

Identifier: MP:0006106
Parent terms: is a abnormal tectum morphology
